Organism: Homo sapiens
Source: DisGeNET, all sources
Class: Neoplastic Process

Score below 0.1, mostly text-mined (29):
ESR2, VEGFA, STAB1, PARP1, CCND1, CTAA1, ENG, ESR1, HRAS, IFNG, LGALS1, LNPEP, SMAD2, MIF, YBX1, NTHL1, SERPINB6, LGMN, TFRC, TGFB1, TNF, TNFRSF1A, IL1R2, TNFSF10, MTA1,
HACD1, CAP1, SORBS1, BRD4

Disease: Mammary adenocarcinoma
UMLS: C3669246
